# calcium-activated cation channel activity

Organism: Sus scrofa
Source: Gene Ontology annotations
Aspect: molecular function
Evidence codes: IBA biological aspect of ancestor; IEA electronic annotation

Enables the transmembrane transfer of an inorganic cation by a channel that opens when a calcium cation has been bound by the channel complex or one of its constituent parts.

Genes annotated directly (6):
- ANO10 (anoctamin 10): enables, IBA; IEA
- TMEM63A (transmembrane protein 63A): enables, IEA; IBA
- TMEM63B (transmembrane protein 63B): enables, IEA; IBA
- TMEM63C (transmembrane protein 63C): enables, IEA; IBA
- TRPM4 (transient receptor potential cation channel subfamily M member 4): enables, IBA; IEA
- TRPM5 (transient receptor potential cation channel subfamily M member 5): enables, IBA; IEA

Genes annotated directly: enables, IEA (5):
PKD2L1 CATSPER4 CATSPER1 CALHM1 CATSPER2

Further genes annotated to more specific terms (9):
- KCNMA1 (potassium calcium-activated channel subfamily M alpha 1)
- KCNMB1 (potassium calcium-activated channel subfamily M regulatory beta subunit 1)
- KCNMB2 (potassium calcium-activated channel subfamily M regulatory beta subunit 2)
- KCNMB3 (potassium calcium-activated channel subfamily M regulatory beta subunit 3)
- KCNMB4 (potassium calcium-activated channel subfamily M regulatory beta subunit 4)
- KCNN1 (potassium calcium-activated channel subfamily N member 1)
- KCNN2 (potassium calcium-activated channel subfamily N member 2)
- KCNN3 (potassium calcium-activated channel subfamily N member 3)
- KCNN4 (potassium calcium-activated channel subfamily N member 4)

Identifier: GO:0005227
Synonyms: calcium activated cation channel activity
Parent terms: is a monoatomic ion-gated channel activity; is a ligand-gated monoatomic cation channel activity
Child terms with annotated genes: calcium-activated potassium channel activity (10)
